neuron projection terminus
Drosophila melanogaster, Gene Ontology annotations

The specialized, terminal region of a neuron projection such as an axon or a dendrite.

Identifier: GO:0044306
Synonyms: neuron projection terminal; neuron terminal specialization
Parent terms: is a cellular anatomical structure; part of neuron projection
Child terms with annotated genes: axon terminus (84)
Aspect: cellular component
Evidence codes: IBA biological aspect of ancestor

Genes annotated directly (1):
- VGAT (Vesicular GABA Transporter): is active in, IBA

Further genes annotated to more specific terms (84):
- Abp1 (Actin binding protein 1)
- Alk (Anaplastic lymphoma kinase)
- alphaSnap (alpha Soluble NSF attachment protein)
- Ank2 (Ankyrin 2)
- Arl8 (ADP ribosylation factor-like 8)
- Atg8a (Autophagy-related 8a)
- brp (bruchpilot)
- Burs (Bursicon)
- cact (cactus)
- CarT (Carcinine transporter)
- CASK (CASK)
- Cbp53E (Calbindin 53E)
- CCKLR-17D1 (Cholecystokinin-like receptor at 17D1)
- ChAT (Choline acetyltransferase)
- comt (comatose)
- cpx (complexin)
- Csp (Cysteine string protein)
- cup (cup)
- DCTN1-p150 (Dynactin 1, p150 subunit)
- dl (dorsal)
- dlg1 (discs large 1)
- Eaat1 (Excitatory amino acid transporter 1)
- Efhc1.1 (EF-hand domain containing 1.1)
- ena (enabled)
- EndoA (Endophilin A)
- Exo70 (Exocyst 70)
- Fak (Focal adhesion kinase)
- Fas2 (Fasciclin 2)
- fusl (fuseless)
- g (garnet)
- Grip (Glutamate receptor interacting protein)
- gukh (GUK-holder)
- jeb (jelly belly)
- kek6 (kekkon 6)
- Lrp4 (LDL receptor related protein 4)
- Lrrk (Leucine-rich repeat kinase)
- Magi (magi)
- metro (menage a trois)
- Mical (Molecule interacting with CasL)
- MICAL-like (MICAL-like)
- mir-274 (mir-274 stem loop)
- mnb (minibrain)
- Mob4 (MOB kinase activator 4)
- mtg (mind the gap)
- na (narrow abdomen)
- Nrx-1 (Neurexin 1)
- nSyb (neuronal Synaptobrevin)
- orb2 (orb2)
- par-1 (par-1)
- par-6 (par-6)
- Past1 (Putative Achaete Scute Target 1)
- Pldn (Pallidin)
- Prosap (prosap)
- prt (portabella)
- pum (pumilio)
- Rab11 (Rab11)
- Rab2 (Rab2)
- Rab3-GEF (Rab3 GDP-GTP exchange factor)
- Rab5 (Rab5)
- ric8a (ric8a)
- Rop (Ras opposite)
- Scamp (scamp)
- Sec15 (Secretory 15)
- SerT (Serotonin transporter)
- SH3PX1 (SH3 and PX domain containing 1)
- Shaw (Shaker cognate w)
- Shawl (Shaw-like)
- sky (skywalker)
- Snap25 (Synaptosomal-associated protein 25kDa)
- spartin (spartin)
- spas (spastin)
- Srpk79D (Serine-arginine protein kinase at 79D)
- stau (staufen)
- Syn (Synapsin)
- Synd (Syndapin)
- Synj (Synaptojanin)
- Syt1 (Synaptotagmin 1)
- Syx1A (Syntaxin 1A)
- unc-104 (uncoordinated-104)
- unc-13 (unc-13)
- VAChT (Vesicular acetylcholine transporter)
- Vmat (Vesicular monoamine transporter)
- Vps35 (Vacuolar protein sorting 35)
- wg (wingless)
